Organism: Drosophila melanogaster
Source: Gene Ontology annotations
Aspect: biological process
Evidence codes: IDA direct assay; IMP mutant phenotype

Genes annotated directly (2):
- bic (bicaudal): involved in, IMP PMID:10631177
- dgrn (degringolade): involved in, IDA PMID:21343912

Further genes annotated to more specific terms (59):
- Abl (Abl tyrosine kinase)
- AdipoR (Adiponectin receptor)
- Akh (Adipokinetic hormone)
- Apc (APC-like)
- Apt1 (Acyl-protein thioesterase 1)
- Bdbt (Bride of doubletime)
- CG13409 (uncharacterized protein)
- CG32069 (uncharacterized protein)
- CG6454 (uncharacterized protein)
- CG6567 (uncharacterized protein)
- Crag (Calmodulin-binding protein related to a Rab3 GDP/GTP exchange protein)
- crb (crumbs)
- dor (deep orange)
- Edem1 (ER degradation enhancer, mannosidase alpha-like 1)
- Erk7 (Extracellularly regulated kinase 7)
- Fam92 (Fam92)
- GABA-B-R2 (metabotropic GABA-B receptor subtype 2)
- Gapvd1 (GTPase activating protein and VPS9 domains 1)
- Hip14 (Huntingtin-interacting protein 14)
- Hrs (Hepatocyte growth factor regulated tyrosine kinase substrate)
- JhI-21 (Juvenile hormone Inducible-21)
- Klp61F (Kinesin-like protein at 61F)
- Klp64D (Kinesin-like protein at 64D)
- mbo (members only)
- Mgtor (Megator)
- mir-8 (mir-8 stem loop)
- mop (myopic)
- Nup154 (Nucleoporin 154kD)
- Nup214 (Nucleoporin 214kD)
- p53 (p53)
- PICK1 (Protein interacting with C kinase 1)
- Rab1 (Rab1)
- Rab11 (Rab11)
- Rab23 (Rab23)
- Rab35 (Rab35)
- RanBPM (Ran-binding protein M)
- rdx (roadkill)
- rempA (reduced mechanoreceptor potential A)
- rho (rhomboid)
- rho-5 (rhomboid-5)
- ru (roughoid)
- S (Star)
- S6kII (Ribosomal protein S6 kinase II)
- sdt (stardust)
- sel (seele)
- sgg (shaggy)
- Snx3 (Sorting nexin 3)
- sona (sol narae)
- SrpRalpha (Signal recognition particle receptor alpha)
- Svip (small VCP interacting protein)
- tamo (tamo)
- teq (Tequila)
- tim (timeless)
- tsr (twinstar)
- Ttd14 (TRPL translocation defect 14)
- unc-104 (uncoordinated-104)
- Vps35 (Vacuolar protein sorting 35)
- wls (wntless)
- wts (warts)

GO term: regulation of establishment of protein localization
Any process that modulates the frequency, rate or extent of the directed movement of a protein to a specific location.
Identifier: GO:0070201
Synonyms: regulation of establishment of protein localisation
Parent terms: is a regulation of protein localization
Regulates: regulates establishment of protein localization
Child terms with annotated genes: regulation of protein transport (57); regulation of protein targeting (1); negative regulation of establishment of protein localization (13); positive regulation of establishment of protein localization (34)
